Organism: Mus musculus
Source: miEAA, miRBase Seed family mature

microRNAs (1):
- mmu-miR-574-3p

microRNA set: ACGCUCA
